Compound: WAY-112784
Species: Homo sapiens
Database: Probes & Drugs

Targets (4):
- CYP1A2 (cytochrome P450 family 1 subfamily A member 2): biochemical pActivity 5.5
- CYP2C19 (cytochrome P450 family 2 subfamily C member 19): biochemical pActivity 5.4
- CYP2C9 (cytochrome P450 family 2 subfamily C member 9): biochemical pActivity 5.2
- FTL (ferritin light chain): biochemical pActivity 4.6
